Organism: Homo sapiens
Source: ChEA3 tissue library, circulatory
Content: genes co-expressed with the factor in samples of this tissue

Co-expressed genes (300):
NAXD, OS9, AKAP8L, RXRB, ZSCAN26, BFSP1, LDB1, EEF2, ING4, ARMCX6, WHR1, QARS, ZSCAN16, RACK1, RPL13A, BOD1, ROBO3, NINL, EIF3F, EIF3H, NOP53, ZNF358, RPS8, NOA1, RPL4,
TRAF7, BBC3, ATXN7L3, DEAF1, FBXO10, STX5, DDAH2, ZNF768, RPL19, ZNF222, EIF3L, TMEM44, HOMER3, WBP1, FRAT1, RPL29, WDR6, ZNF428, MLLT1, MTMR9LP, APH1A, EBF4, MVB12A, AMACR, CCDC121,
BBS12, C14orf93, USP21, ZNF155, CIRBP, CADM4, CYTH2, TCEA2, MYCL, TMEM185A, PTOV1, ZNF467, CYB561, RPS3, DNAJC4, NUCB1, U82695.9, ZFYVE19, REXO4, GDPD5, MARCKSL1, PYCR2, CDH24, DYRK1B, RPL3,
RPL10, KDM4A, MAGED2, PLD2, RPL5, ZNF76, C17orf58, ST13, PLK2, CHD3, RPS4X, PRKCSH, TNFAIP1, MYL6B, FIZ1, ZKSCAN4, RGL2, CACFD1, MDK, TAOK2, TBC1D9B, RPL6, EEF1G, MAP2K2, ERF,
SIRT3, TVP23C-CDRT4, PTPRA, UBE2Q1, CPSF1, ZCCHC18, RPL32P29, MATCAP1, AP2A2, RPL7A, RPL18, GTF2F1, MDFI, C1QTNF5, PRRG2, GPR146, RPL28, FOXO4, MEN1, EGLN2, ZNF879, ZNF282, TRIM68, ZNF30, ADGRA2,
RP11-949J7.8, PACS2, FCGRT, LEMD2, ZNF524, ZFTA, COMT, HTRA2, CLTA, ABHD17A, VPS51, HDAC7, GRAMD1A, ZNF658B, BAG6, ZNF205, SLC25A6, SALL2, MAGEH1, AC009336.19, EDEM2, PURG, TBC1D22A, PTMS, WSCD1,
PRKAR1B, PPOX, RPS11, ZNF512B, ZBTB22, XRCC1, ZFTRAF1, DAPK3, SLC45A3, CLCN7, MTA1, MFAP2, INKA1, CHKB, MAP3K11, C1orf226, PSKH1, ZNF581, ZNF77, NAXE, ZMYM3, RPS6KA2, SGSM3, DCST2, FOXO3B,
ZNF263, INPPL1, KLHL22, TRIR, EIF3G, INO80B-WBP1, TAF1C, MST1, REPIN1, ATAT1, NUDT14, MIMS2, SH3GL1, ARMC5, COPE, EFNA4, NECTIN2, DCTN2, B4GAT1, THEM6, PIDD1, ZNF513, SCX, STRN4, FAAP100,
NISCH, MAPK12, ANAPC2, DOLK, PROCR, DDOST, ZNF629, BMP6, INHCAP, ZSCAN21, SERPINB6, THSD1, SLC39A7, XAB2, IGBP1, LRRC27, RPL23, RPL15, MAPK3, SSBP4, PBX2, RAMP2, ARAP3, TAB1, HDAC10,
EML3, ATG9A, UNC119, PPP1R9B, ZSWIM8, CRIP2, OTUD5, GPR162, FAM89B, ZNF74, WDR24, PRR14, SLC35E2B, ZBTB12, RPL18A, DGCR2, RPL10A, PRMT2, BAHD1, SHC1, PLTP, SNX17, XPC, TRPC4AP, CIC,
GORASP1, IFT27, HOXA11, SCRN2, CDK5RAP3, EIF4H, TBC1D3L, SIX5, FSCN1, PLCG1, PCGF2, EXOC7, SHARPIN, WFS1, TSPAN9, SMARCB1, FBXL19, TLE2, POLL, SART1, CDC37, TMEM205, ARVCF, FIGNL2, FBLIM1,
RNF214, KLHDC3, RPLP0, TSC2, RP11-266L9.4, SEMA6C, COL18A1, ADCY4, B3GALT6, SPIN2B, TBKBP1, GPR108, DELE1, TM9SF2, PHF23, CORO1B, GDPD3, SLC43A1, YIPF3, WDTC1, EIF3E, ZC4H2, GTF2H4, ZNF775, MSTO2P

Transcription factor: ZNF223 (zinc finger protein 223)
